# MP_ABNORMAL_EYE_ELECTROPHYSIOLOGY

Organism: Mus musculus
Source: MSigDB 2026.2.Mm, Mammalian Phenotype Ontology

any functional anomaly of the eye as determined through electrophysiological recordings from single cells or summary recordings from multiple cells (e.g. electroretinogram)

Members (229):
Acta2, Adgrv1, Adnp, Agtpbp1, Aifm1, Aipl1, Alms1, Apoe, Aqp4, Asic2, Asic3, Asrgl1, Atoh7, Atp8a2, Barhl2, Bbs1, Bbs10, Bbs2, Bbs4, Best1, Bhlhe23, Bmal1, Bmp4, Bsg, C1qtnf5,
C3, Cabp1, Cabp2, Cabp4, Cacna1f, Cacna2d4, Cacnb4, Cc2d2a, Ccdc66, Ccnd1, Cdh23, Cdhr1, Cdkl5, Cdkn1b, Cep290, Cerkl, Cfap418, Chm, Chrnb2, Clcn2, Clcn3, Cldn11, Cnga3, Cngb1, Cngb3,
Cntnap1, Cox14, Cplx3, Cplx4, Crhr1, Crx, Csf1, Ctnna1, Ctns, Dab1, Dag1, Dmd, Dnajc5, Dnase2b, Drd1, Drd4, Dscam, E2f1, Egflam, Elovl2, Elovl4, Eml1, Enkd1, Epas1, Erc2,
Fasl, Fkrp, Fos, Foxg1, Fscn2, Fzd4, Gabrr1, Gja10, Gja8, Glra1, Gnao1, Gnat1, Gnat2, Gnb3, Gng13, Gngt1, Gnptab, Gpr179, Grin3a, Grk1, Grm6, Grn, Gt(ROSA)26Sor, Guca1a, Guca1b,
Gucy2e, Gucy2f, Hapln2, Hcar1, Hdac2, Impg2, Irx6, Kcnb1, Kcnj10, Kcnv2, Lama1, Lamb2, Large1, Lca5, Lepr, Lpcat1, Lrat, Lrit1, Lrit3, Lrp5, Mdm1, Mertk, Mettl23, Mfrp, Mir124a-1,
Mir124a-1hg, Mirc35hg, Mitf, Mpp4, mt-Nd6, Myo6, Naglu, Ncam1, Ndufs4, Nmnat1, Nphp1, Nr2e1, Nr2e3, Nrl, Ntrk2, Nxnl1, Nxnl2, Nyx, Oat, Olfm2, Opa1, Opn1sw, Optn, Otx2, Pcare,
Pcdh15, Pde6a, Pde6b, Pde6c, Pde6d, Pde6g, Pex1, Pfdn5, Pitx2, Plcb4, Plin2, Pnpla2, Pomgnt1, Pou4f2, Prickle3, Prkcq, Prom1, Prpf3, Prph2, Ranbp2, Rbp1, Rbp3, Rbp4, Rcvrn, Rd3,
Rdh12, Rdh13, Rdh5, Reep6, Reln, Rgr, Rgs11, Rgs7, Rgs9, Rho, Rom1, Rorb, Rp1, Rp1l1, Rp2, Rpe65, Rpgr, Rpgrip1, Rs1, Rtbdn, Sag, Scn8a, Sdk2, Sema4a, Slc16a8,
Slc1a7, Slc24a1, Slc4a3, Slc4a7, Slc7a14, Sod1, Spata7, Sstr1, Stra6, Sv2b, Syne2, Tenm2, Thrb, Tlcd3b, Tmem135, Tmem138, Trpm1, Tshr, Ttpa, Tubgcp4, Tulp1, Ube3d, Unc119, Unc13b, Ush2a,
Usp45, Vldlr, Vsx1, Whrn

Exact source: MP:0005551
